Factor: HIF1A (hypoxia inducible factor 1 subunit alpha) (part 6 of 9)
Species: Homo sapiens
Database: GTRD 20.06
Method: at least one ChIP-seq meta-cluster of the factor in the promoter, -1000 to +100 bp from the transcription start site

Bound genes, continued:
KAT2B, KAT5, KAT6A, KAT6B, KAT7, KAT8, KATNA1, KATNAL1, KATNAL2, KATNB1, KATNBL1, KATNIP, KAZALD1, KAZALD1-DT, KAZN, KBTBD11, KBTBD11-AS1, KBTBD11-OT1, KBTBD2, KBTBD3, KBTBD4, KBTBD6, KBTBD6-DT, KBTBD7, KBTBD8,
KCMF1, KCNA1, KCNA10, KCNA2, KCNA3, KCNA4, KCNAB1, KCNAB2, KCNB1, KCNC1, KCNC3, KCNC4, KCNC4-DT, KCND2, KCND3, KCNE1, KCNE4, KCNF1, KCNG1, KCNG3, KCNG4, KCNH1, KCNH2, KCNH3, KCNH4,
KCNH5, KCNH6, KCNH7, KCNIP1, KCNIP1-AS1, KCNIP2, KCNIP2-AS1, KCNIP3, KCNIP4, KCNJ1, KCNJ10, KCNJ11, KCNJ12, KCNJ15, KCNJ16, KCNJ2, KCNJ2-AS1, KCNJ3, KCNJ4, KCNJ5, KCNJ5-AS1, KCNK1, KCNK10, KCNK12, KCNK13,
KCNK15, KCNK2, KCNK3, KCNK4, KCNK4-CATSPERZ, KCNK5, KCNK6, KCNK7, KCNK9, KCNMA1, KCNMA1-AS1, KCNMA1-AS2, KCNMB2, KCNMB4, KCNN1, KCNN2, KCNN3, KCNN4, KCNQ1, KCNQ1OT1, KCNQ2, KCNQ3, KCNQ4, KCNS2, KCNS3,
KCNT1, KCNV1, KCP, KCTD1, KCTD10, KCTD11, KCTD12, KCTD13, KCTD14, KCTD15, KCTD16, KCTD17, KCTD18, KCTD19, KCTD2, KCTD20, KCTD21, KCTD21-AS1, KCTD3, KCTD5, KCTD6, KCTD7, KCTD8, KCTD9, KDELR1,
KDELR2, KDELR3, KDF1, KDM1A, KDM1B, KDM2A, KDM2B, KDM3A, KDM3B, KDM4A, KDM4B, KDM4C, KDM4D, KDM4E, KDM5A, KDM5B, KDM5C, KDM6A, KDM6B, KDM7A, KDM7A-DT, KDM8, KDR, KDSR, KDSR-DT,
KEAP1, KERA, KGD4, KHDC1, KHDC1-AS1, KHDC4, KHDRBS1, KHDRBS2, KHDRBS3, KHK, KHNYN, KHSRP, KIAA0040, KIAA0232, KIAA0319, KIAA0319L, KIAA0408, KIAA0513, KIAA0586, KIAA0753, KIAA0825, KIAA0930, KIAA1143, KIAA1191, KIAA1191P1,
KIAA1210, KIAA1217, KIAA1328, KIAA1549, KIAA1586, KIAA1671, KIAA1671-AS1, KIAA1958, KIAA2013, KICS2, KIDINS220, KIF11, KIF12, KIF13A, KIF13B, KIF14, KIF15, KIF16B, KIF17, KIF18A, KIF18B, KIF1A, KIF1B, KIF1C, KIF20A,
KIF20B, KIF21A, KIF21B, KIF22, KIF23, KIF23-AS1, KIF25, KIF26A, KIF26B, KIF27, KIF2A, KIF2C, KIF3A, KIF3B, KIF3C, KIF4A, KIF5A, KIF5B, KIF5C, KIF6, KIF7, KIF9, KIFAP3, KIFBP, KIFC1,
KIFC2, KIFC3, KILH, KIN, KIR3DX1, KIRREL1, KIRREL3, KIRREL3-AS3, KITLG, KIZ, KL, KLC1, KLC2, KLC3, KLC4, KLF10, KLF11, KLF13, KLF15, KLF16, KLF17P2, KLF18, KLF2, KLF2-DT, KLF2P2,
KLF3, KLF4, KLF5, KLF6, KLF7, KLF8, KLHDC1, KLHDC10, KLHDC2, KLHDC3, KLHDC4, KLHDC7A, KLHDC8A, KLHDC8B, KLHDC9, KLHL11, KLHL12, KLHL17, KLHL18, KLHL2, KLHL20, KLHL21, KLHL22, KLHL24, KLHL25,
KLHL26, KLHL27, KLHL28, KLHL29, KLHL31, KLHL32, KLHL33, KLHL35, KLHL36, KLHL38, KLHL4, KLHL42, KLHL5, KLHL7, KLHL8, KLHL9, KLK10, KLK12, KLK2, KLK4, KLK8, KLKB1, KLKP1, KLLN, KLRC1,
KLRC2, KLRC3, KLRC4, KLRD1, KLRF2, KLRG1, KLRG2, KLRK1, KMO, KMT2A, KMT2B, KMT2C, KMT2D, KMT2E, KMT5A, KMT5B, KMT5C, KNDC1, KNL1, KNOP1, KNOP1P2, KNSTRN, KNTC1, KPNA1, KPNA2,
KPNA3, KPNA4, KPNA5, KPNA6, KPNA7, KPNB1, KPNB1-DT, KPRP, KPTN, KRABD1, KRABD2, KRABD3, KRABD4, KRABD5, KRAS, KRCC1, KREMEN1, KREMEN2, KRI1, KRIT1, KRR1, KRT10, KRT10-AS1, KRT13, KRT15,
KRT16, KRT16P6, KRT17, KRT18, KRT18P26, KRT18P52, KRT18P57, KRT19, KRT223P, KRT23, KRT24, KRT37, KRT4, KRT42P, KRT5, KRT6B, KRT6C, KRT7, KRT7-AS, KRT73-AS1, KRT75, KRT78, KRT8, KRT80, KRT86,
KRT8P39, KRT8P44, KRT8P45, KRT8P49, KRTAP1-3, KRTAP12-2, KRTAP19-1, KRTAP19-5, KRTAP19-6, KRTAP2-3, KRTAP2-4, KRTAP20-2, KRTAP20-4, KRTAP21-3, KRTAP29-1, KRTAP3-1, KRTAP4-2, KRTAP4-6, KRTAP4-9, KRTAP5-14P, KRTAP5-5, KRTAP5-6, KRTAP5-7, KRTAP5-8, KRTAP5-AS1,
KRTAP6-1, KRTAP6-2, KRTAP9-6, KRTCAP2, KRTDAP, KSR1, KSR2, KTN1, KTN1-AS1, KXD1, KY, KYAT1, KYAT3, KYNU, L1CAM, L2HGDH, L34079.3, L3HYPDH, L3MBTL1, L3MBTL2, L3MBTL3, L3MBTL4, L3MBTL4-AS1, LACC1, LACTB,
LACTB2, LACTB2-AS1, LACTBL1, LAD1, LAMA1, LAMA2, LAMA3, LAMA4, LAMA5, LAMA5-AS1, LAMB1, LAMB2, LAMB3, LAMB4, LAMC1, LAMC1-AS1, LAMC2, LAMC3, LAMP1, LAMP2, LAMP3, LAMP5-AS1, LAMTOR1, LAMTOR2, LAMTOR3,
LAMTOR4, LAMTOR5, LAMTOR5-AS1, LANCL1, LANCL2, LANCL3, LAP3, LAPTM4A, LAPTM4B, LARGE1, LARGE1-AS1, LARGE2, LARP1, LARP1B, LARP4, LARP4B, LARP6, LARP7, LARP7P4, LARS1, LARS2, LAS1L, LASP1, LAT2, LATS1,
LATS2, LBH, LBHD1, LBR, LBX1, LBX2, LCA5, LCA5L, LCDR, LCE2A, LCE3A, LCE3D, LCE3E, LCEP1, LCIIAR, LCK, LCLAT1, LCMT1, LCMT1-AS1, LCMT2, LCN12, LCN15, LCN2, LCN8, LCOR,
LCORL, LCP1, LCP2, LCT, LCT-AS1, LCTL, LDAF1, LDAH, LDB1, LDB2, LDB3, LDC1P, LDHA, LDHB, LDHD, LDLR, LDLRAD1, LDLRAD3, LDLRAD4, LDLRAP1, LDOC1, LEF1, LEF1-AS1, LEKR1, LEMD1,
LEMD2, LEMD3, LENG1, LENG8, LENG8-AS1, LENG9, LEO1, LEPR, LEPROT, LEPROTL1, LERFS, LETM1, LETM2, LETMD1, LETR1, LFNG, LGALS1, LGALS12, LGALS2, LGALS3, LGALS3BP, LGALS8, LGALS8-AS1, LGALSL, LGI2,
LGI3, LGI4, LGMN, LGR4, LGR5, LGR6, LGSN, LHB, LHFPL2, LHFPL3-AS1, LHFPL4, LHFPL5, LHFPL6, LHPP, LHX1, LHX1-DT, LHX2, LHX2-AS1, LHX4, LHX6, LHX8, LIAS, LIAT1, LIF, LIF-AS1,
LIFR, LIFR-AS1, LIG1, LIG3, LIG4, LILRA1, LILRB1, LILRB2, LIMA1, LIMCH1, LIMD1, LIMD2, LIME1, LIMK1, LIMK2, LIMS1, LIMS1-AS1, LIMS2, LIN28A, LIN28B-AS1, LIN37, LIN52, LIN54, LIN7A, LIN7B,
LIN7C, LIN9, LINC-PINT, LINC00051, LINC00161, LINC00173, LINC00184, LINC00200, LINC00210, LINC00216, LINC00221, LINC00222, LINC00240, LINC00261, LINC00290, LINC00294, LINC00297, LINC00302, LINC00316, LINC00323, LINC00327, LINC00336, LINC00339, LINC00355, LINC00362,
LINC00373, LINC00385, LINC00410, LINC00426, LINC00458, LINC00460, LINC00466, LINC00467, LINC00471, LINC00472, LINC00473, LINC00484, LINC00485, LINC00486, LINC00487, LINC00488, LINC00504, LINC00513, LINC00520, LINC00536, LINC00540, LINC00561, LINC00564, LINC00574, LINC00589,
LINC00592, LINC00601, LINC00602, LINC00607, LINC00612, LINC00616, LINC00620, LINC00629, LINC00632, LINC00635, LINC00639, LINC00642, LINC00652, LINC00662, LINC00665, LINC00667, LINC00668, LINC00680, LINC00682, LINC00685, LINC00687, LINC00703, LINC00706, LINC00707, LINC00839,
LINC00845, LINC00847, LINC00851, LINC00852, LINC00853, LINC00856, LINC00857, LINC00861, LINC00862, LINC00863, LINC00867, LINC00869, LINC00870, LINC00871, LINC00877, LINC00880, LINC00881, LINC00885, LINC00886, LINC00896, LINC00898, LINC00901, LINC00907, LINC00908, LINC00910,
LINC00921, LINC00922, LINC00933, LINC00937, LINC00939, LINC00940, LINC00941, LINC00957, LINC00958, LINC00960, LINC00964, LINC00972, LINC00973, LINC00989, LINC00993, LINC01010, LINC01011, LINC01012, LINC01013, LINC01014, LINC01020, LINC01038, LINC01082, LINC01089, LINC01095,
LINC01098, LINC01100, LINC01101, LINC01102, LINC01104, LINC01107, LINC01108, LINC01111, LINC01115, LINC01116, LINC01117, LINC01121, LINC01124, LINC01126, LINC01128, LINC01132, LINC01133, LINC01139, LINC01140, LINC01142, LINC01144, LINC01145, LINC01149, LINC01152, LINC01159,
LINC01162, LINC01168, LINC01177, LINC01179, LINC01192, LINC01193, LINC01194, LINC01198, LINC01205, LINC01209, LINC01224, LINC01227, LINC01229, LINC01234, LINC01235, LINC01252, LINC01255, LINC01258, LINC01260, LINC01270, LINC01271, LINC01273, LINC01275, LINC01276, LINC01278,
LINC01280, LINC01285, LINC01291, LINC01303, LINC01307, LINC01315, LINC01322, LINC01336, LINC01339, LINC01347, LINC01348, LINC01353, LINC01354, LINC01356, LINC01359, LINC01363, LINC01366, LINC01392, LINC01399, LINC01409, LINC01410, LINC01411, LINC01414, LINC01426, LINC01428,
LINC01431, LINC01433, LINC01436, LINC01444, LINC01445, LINC01446, LINC01451, LINC01460, LINC01465, LINC01470, LINC01482, LINC01483, LINC01484, LINC01485, LINC01502, LINC01503, LINC01504, LINC01506, LINC01511, LINC01513, LINC01518, LINC01531, LINC01535, LINC01537, LINC01538,
LINC01547, LINC01549, LINC01550, LINC01555, LINC01558, LINC01559, LINC01562, LINC01564, LINC01565, LINC01567, LINC01569, LINC01572, LINC01574, LINC01585, LINC01586, LINC01587, LINC01593, LINC01600, LINC01605, LINC01606, LINC01607, LINC01609, LINC01614, LINC01619, LINC01623,
LINC01629, LINC01635, LINC01637, LINC01638, LINC01640, LINC01644, LINC01664, LINC01671, LINC01679, LINC01680, LINC01686, LINC01690, LINC01697, LINC01703, LINC01704, LINC01720, LINC01730, LINC01748, LINC01750, LINC01751, LINC01767, LINC01770, LINC01775, LINC01776, LINC01778,
LINC01779, LINC01780, LINC01790, LINC01800, LINC01802, LINC01806, LINC01812, LINC01818, LINC01823, LINC01825, LINC01826, LINC01829, LINC01833, LINC01843, LINC01844, LINC01849, LINC01852, LINC01858, LINC01875, LINC01884, LINC01890, LINC01895, LINC01902, LINC01904, LINC01909,
LINC01910, LINC01915, LINC01923, LINC01925, LINC01929, LINC01931, LINC01933, LINC01940, LINC01944, LINC01950, LINC01953, LINC01957, LINC01960, LINC01962, LINC01964, LINC01968, LINC01970, LINC01972, LINC01973, LINC01978, LINC01987, LINC01989, LINC01990, LINC01992, LINC01993,
LINC02008, LINC02009, LINC02015, LINC02018, LINC02024, LINC02026, LINC02028, LINC02029, LINC02048, LINC02055, LINC02056, LINC02057, LINC02068, LINC02090, LINC02093, LINC02098, LINC02099, LINC02102, LINC02112, LINC02114, LINC02118, LINC02125, LINC02130, LINC02142, LINC02154,
LINC02159, LINC02166, LINC02167, LINC02168, LINC02175, LINC02192, LINC02193, LINC02199, LINC02201, LINC02202, LINC02205, LINC02210, LINC02210-CRHR1, LINC02217, LINC02218, LINC02221, LINC02226, LINC02236, LINC02241, LINC02243, LINC02256, LINC02257, LINC02259, LINC02261, LINC02268,
LINC02273, LINC02274, LINC02276, LINC02281, LINC02284, LINC02286, LINC02288, LINC02289, LINC02293, LINC02299, LINC02303, LINC02310, LINC02317, LINC02321, LINC02324, LINC02330, LINC02331, LINC02343, LINC02352, LINC02356, LINC02361, LINC02363, LINC02366, LINC02371, LINC02372,
LINC02380, LINC02392, LINC02395, LINC02401, LINC02404, LINC02408, LINC02410, LINC02411, LINC02412, LINC02434, LINC02443, LINC02453, LINC02454, LINC02458, LINC02470, LINC02473, LINC02475, LINC02482, LINC02517, LINC02518, LINC02527, LINC02530, LINC02532, LINC02535, LINC02537,
LINC02541, LINC02547, LINC02550, LINC02552, LINC02563, LINC02569, LINC02572, LINC02582, LINC02593, LINC02608, LINC02609, LINC02611, LINC02613, LINC02614, LINC02615, LINC02633, LINC02643, LINC02648, LINC02652, LINC02658, LINC02669, LINC02671, LINC02684, LINC02688, LINC02693,
LINC02704, LINC02709, LINC02711, LINC02716, LINC02722, LINC02724, LINC02727, LINC02731, LINC02733, LINC02739, LINC02741, LINC02742, LINC02744, LINC02749, LINC02752, LINC02757, LINC02762, LINC02763, LINC02766, LINC02774, LINC02777, LINC02790, LINC02798, LINC02800, LINC02831,
LINC02843, LINC02845, LINC02846, LINC02848, LINC02863, LINC02868, LINC02875, LINC02880, LINC02882, LINC02889, LINC02897, LINC02901, LINC02902, LINC02906, LINC02912, LINC02915, LINC02944, LINC02945, LINC02950, LINC02953, LINC02955, LINC02958, LINC02980, LINC02982, LINC02983,
LINC02985, LINC02987, LINC03002, LINC03007, LINC03009, LINC03011, LINC03013, LINC03014, LINC03015, LINC03019, LINC03021, LINC03033, LINC03034, LINC03041, LINC03042, LINC03050, LINC03051, LINC03052, LINC03057, LINC03064, LINC03065, LINC03070, LINC03100, LINC03102, LINC03110,
LINC03122, LINC03125, LINC03135, LINC03140, LINC03143, LINC03146, LINC03209, LINC03235, LINC03236, LINGO1, LINS1, LIPA, LIPC-AS1, LIPE, LIPG, LIPH, LIPT1, LIPT2, LIPT2-AS1, LITAF, LITATS1, LIX1, LIX1L, LIX1L-AS1, LKAAEAR1,
LLGL1, LLGL2, LLPH, LLPH-DT, LMAN1, LMAN1L, LMAN2, LMAN2L, LMBR1, LMBR1L, LMBRD1, LMBRD2, LMCD1, LMF1, LMF1-AS1, LMF2, LMLN, LMNA, LMNB1, LMNB1-DT, LMNB2, LMNTD1, LMNTD2, LMO1, LMO2,
LMO3, LMO4, LMO7, LMOD1, LMTK2, LMTK3, LMX1A, LMX1B, LMX1B-DT, LNC-LBCS, LNCATV, LNCHR1, LNCMB1, LNCOC1, LNCOG, LNCPOIR, LNCTAM34A, LNP1, LNPEP, LNPK, LNX1, LNX1-AS1, LNX1-AS2, LNX2, LOC100128770,
LOC100129434, LOC100129456, LOC100129554, LOC100129607, LOC100130331, LOC100130587, LOC100130612, LOC100130801, LOC100131041, LOC100133102, LOC100287290, LOC100287808, LOC100288097, LOC100288233, LOC100288416, LOC100288637, LOC100289230, LOC100418723, LOC100419046, LOC100419318, LOC100419668, LOC100419762, LOC100419913, LOC100419960, LOC100420096,
LOC100420114, LOC100420116, LOC100420254, LOC100420298, LOC100420347, LOC100420583, LOC100420647, LOC100420845, LOC100420879, LOC100420990, LOC100421116, LOC100421257, LOC100421259, LOC100421386, LOC100421468, LOC100421751, LOC100421775, LOC100422188, LOC100422287, LOC100422399, LOC100422639, LOC100422641, LOC100505774, LOC100505782, LOC100505942,
LOC100505985, LOC100506235, LOC100506405, LOC100506474, LOC100506937, LOC100507053, LOC100507250, LOC100507562, LOC100533631, LOC100533677, LOC100652758, LOC100996437, LOC100996660, LOC100996792, LOC101926907, LOC101926956, LOC101927018, LOC101927141, LOC101927253, LOC101927259, LOC101927269, LOC101927344, LOC101927410, LOC101927413, LOC101927434,
LOC101927450, LOC101927468, LOC101927495, LOC101927557, LOC101927572, LOC101927588, LOC101927608, LOC101927609, LOC101927657, LOC101927661, LOC101927687, LOC101927702, LOC101927708, LOC101927769, LOC101927793, LOC101927822, LOC101927839, LOC101927845, LOC101927847, LOC101927993, LOC101928008, LOC101928053, LOC101928093, LOC101928335, LOC101928401,
LOC101928450, LOC101928516, LOC101928532, LOC101928782, LOC101928796, LOC101928893, LOC101928924, LOC101928952, LOC101928965, LOC101928994, LOC101929106, LOC101929130, LOC101929269, LOC101929270, LOC101929408, LOC101929460, LOC101929470, LOC101929488, LOC101929494, LOC101929536, LOC101929538, LOC101929566, LOC101929609, LOC101929657, LOC101929698,
LOC101930276, LOC102546299, LOC102606466, LOC102723305, LOC102723324, LOC102723335, LOC102723413, LOC102723544, LOC102723670, LOC102723690, LOC102723701, LOC102723834, LOC102723838, LOC102723878, LOC102723971, LOC102724023, LOC102724087, LOC102724159, LOC102724624, LOC102724637, LOC102724768, LOC102724849, LOC102724877, LOC105274304, LOC105369147,
LOC105369167, LOC105369187, LOC105369306, LOC105369515, LOC105369558, LOC105369728, LOC105369736, LOC105369885, LOC105369908, LOC105370024, LOC105370047, LOC105370061, LOC105370103, LOC105370489, LOC105370532, LOC105370670, LOC105370764, LOC105370777, LOC105370791, LOC105370792, LOC105370921, LOC105370941, LOC105370947, LOC105371062, LOC105371083,
LOC105371143, LOC105371200, LOC105371240, LOC105371279, LOC105371430, LOC105371508, LOC105371559, LOC105371773, LOC105371789, LOC105371887, LOC105371899, LOC105371956, LOC105372143, LOC105372165, LOC105372253, LOC105372295, LOC105372321, LOC105372424, LOC105372430, LOC105372435, LOC105372480, LOC105372524, LOC105372705, LOC105372710, LOC105372725,
LOC105372988, LOC105373223, LOC105373346, LOC105373418, LOC105373496, LOC105373757, LOC105373845, LOC105373888, LOC105373953, LOC105373974, LOC105374171, LOC105374308, LOC105374428, LOC105374655, LOC105374780, LOC105374910, LOC105374971, LOC105375224, LOC105375297, LOC105375366, LOC105375610, LOC105375623, LOC105375635, LOC105375743, LOC105375747,
LOC105375753, LOC105375759, LOC105375826, LOC105375888, LOC105375924, LOC105376060, LOC105376429, LOC105376713, LOC105376805, LOC105376944, LOC105377134, LOC105377155, LOC105377261, LOC105377329, LOC105378289, LOC105378305, LOC105378482, LOC105378798, LOC105378933, LOC105379109, LOC107984010, LOC107984643, LOC107984918, LOC107984948, LOC107985020,
LOC107985222, LOC107985532, LOC107985535, LOC107986237, LOC107986277, LOC107986768, LOC107986951, LOC112267969, LOC112267992, LOC112268018, LOC112268136, LOC112268270, LOC112268411, LOC122526780, LOC124900175, LOC124900180, LOC124900181, LOC124900188, LOC124900192, LOC124900193, LOC124900208, LOC124900217, LOC124900228, LOC124900240, LOC124900245,
LOC124900256, LOC124900257, LOC124900266, LOC124900268, LOC124900270, LOC124900275, LOC124900281, LOC124900291, LOC124900300, LOC124900316, LOC124900322, LOC124900339, LOC124900349, LOC124900360, LOC124900371, LOC124900372, LOC124900375, LOC124900398, LOC124900409, LOC124900414, LOC124900425, LOC124900430, LOC124900440, LOC124900452, LOC124900481,
LOC124900520, LOC124900553, LOC124900554, LOC124900558, LOC124900559, LOC124900562, LOC124900632, LOC124900637, LOC124900886, LOC124900891, LOC124901186, LOC124901355, LOC124901405, LOC124901507, LOC124901508, LOC124901509, LOC124901582, LOC124901604, LOC124901619, LOC124901990, LOC124902013, LOC124902062, LOC124902076, LOC124902096, LOC124902108,
LOC124902178, LOC124902280, LOC124902453, LOC124902534, LOC124902542, LOC124902629, LOC124902752, LOC124902769, LOC124902825, LOC124902826, LOC124902847, LOC124902860, LOC124902888, LOC124902923, LOC124902940, LOC124903031, LOC124903074, LOC124903233, LOC124903254, LOC124903398, LOC124903416, LOC124903418, LOC124903420, LOC124903422, LOC124903523,
LOC124903629, LOC124903667, LOC124903670, LOC124903852, LOC124903883, LOC124903931, LOC124903956, LOC124904039, LOC124904048, LOC124904137, LOC124904151, LOC124904154, LOC124904242, LOC124904411, LOC124904478, LOC124904522, LOC124904535, LOC124904542, LOC124904544, LOC124904546, LOC124904553, LOC124904613, LOC124904631, LOC124904642, LOC124904669,
LOC124904686, LOC124904695, LOC124904715, LOC124904795, LOC124904890, LOC124904917, LOC124904965, LOC124905013, LOC124905119, LOC124905134, LOC124905176, LOC124905258, LOC124905716, LOC124906145, LOC124906195, LOC124906209, LOC124906343, LOC124906380, LOC124906685, LOC124906712, LOC124907725, LOC124907878, LOC124907880, LOC124907890, LOC124909376,
LOC124909383, LOC127814295, LOC128071543, LOC284788, LOC285638, LOC339298, LOC388248, LOC388282, LOC389602, LOC390332, LOC400026, LOC400622, LOC613206, LOC642361, LOC645967, LOC646012, LOC646548, LOC646870, LOC729532, LOC729707, LOC729732, LOC730098, LOC730338, LOC730668, LOC93429,
LOC93463, LOH12CR2, LONP1, LONP2, LONRF1, LONRF3, LOX, LOXL1, LOXL1-AS1, LOXL2, LOXL2-AS1, LOXL3, LPAL2, LPAR1, LPAR2, LPAR5, LPAR6, LPCAT1, LPCAT2, LPCAT3, LPCAT4, LPGAT1, LPGAT1-AS1, LPIN1, LPIN2,
LPIN3, LPL, LPO, LPP, LPP-AS2, LPXN, LRAT, LRATD1, LRATD2, LRBA, LRBA-AS1, LRCH1, LRCH3, LRCH4, LRFN2, LRFN3, LRFN4, LRFN5, LRGUK, LRIF1, LRIG1, LRIG2, LRIG2-DT, LRIG3, LRIG3-DT,
LRMDA, LRP1, LRP10, LRP11, LRP11-AS1, LRP12, LRP1B, LRP2, LRP2BP, LRP3, LRP4, LRP4-AS1, LRP5, LRP5L, LRP6, LRP8, LRPAP1, LRPPRC, LRR1, LRRC1, LRRC10B, LRRC14, LRRC14B, LRRC15, LRRC17,
LRRC2, LRRC2-AS1, LRRC20, LRRC23, LRRC24, LRRC27, LRRC28, LRRC3, LRRC3-DT, LRRC34, LRRC36, LRRC37A11P, LRRC37A17P, LRRC37A3, LRRC37A5P, LRRC37A7P, LRRC37B, LRRC38, LRRC40, LRRC41, LRRC42, LRRC43, LRRC45, LRRC46, LRRC47,
LRRC49, LRRC4B, LRRC4C, LRRC51, LRRC52, LRRC52-AS1, LRRC56, LRRC57, LRRC58, LRRC59, LRRC61, LRRC63, LRRC66, LRRC69, LRRC7, LRRC71, LRRC74B, LRRC75A, LRRC75B, LRRC77P, LRRC8A, LRRC8B, LRRC8C, LRRC8C-DT, LRRC8D,
LRRC8E, LRRC9, LRRCC1, LRRD1, LRRFIP1, LRRFIP2, LRRIQ1, LRRIQ3, LRRK1, LRRK2, LRRN1, LRRN2, LRRN3, LRRN4, LRRTM1, LRRTM3, LRRTM4, LRRTM4-AS1, LRSAM1, LRTM1, LRTM2, LRWD1, LSAMP, LSG1, LSM1,
LSM10, LSM11, LSM12, LSM14A, LSM14B, LSM2, LSM3, LSM4, LSM5, LSM6, LSM7, LSM8, LSP1, LSP1P4, LSR, LSS, LTA4H, LTAP1, LTB4R, LTB4R2, LTBP1, LTBP2, LTBP3, LTBP4, LTBR,
LTC4S, LTF, LTK, LTN1, LTO1, LTV1, LUARIS, LUC7L, LUC7L2, LUC7L3, LUCAT1, LUM, LURAP1, LURAP1L, LURAP1L-AS1, LUZP1, LUZP2, LXN, LY6E, LY6G5C, LY6G6D, LY6H, LY6K, LY6S-AS1, LY86-AS1,
LY9, LYAR, LYL1, LYN, LYNX1, LYPD1, LYPD3, LYPD4, LYPD5, LYPD6, LYPD6B, LYPD8, LYPLA1, LYPLA2, LYPLAL1, LYPLAL1-DT, LYRM1, LYRM2, LYRM4, LYRM7, LYRM9, LYSET, LYSMD1, LYSMD2, LYSMD3,
LYSMD4, LYST, LYZ, LZIC, LZTFL1, LZTR1, LZTS1, LZTS2, LZTS3, M1AP, M6PR, MAB21L3, MAB21L4, MACC1-OT1, MACF1, MACIR, MACO1, MACROD1, MACROD2, MACROH2A1, MACROH2A2, MAD1L1, MAD2L1, MAD2L1BP, MAD2L2,
MADCAM1, MADD, MAEA, MAEL, MAF, MAF1, MAFA, MAFB, MAFF, MAFG, MAFK, MAFTRR, MAG, MAGEA12, MAGEB10, MAGEB3, MAGED1, MAGED2, MAGEE1, MAGEF1, MAGEH1, MAGEL2, MAGI1, MAGI1-IT1, MAGI2,
MAGI2-AS3, MAGI3, MAGIX, MAGOH, MAGOH-DT, MAGOHB, MAGT1, MAHAC, MAIP1, MAJIN, MAK, MAK16, MAL, MAL2, MAL2-AS1, MALAT1, MALL, MALRD1, MALSU1, MALT1, MAMDC4, MAML1, MAML2, MAML3, MAMLD1,
MAMSTR, MAN1A1, MAN1A2, MAN1B1, MAN1B1-DT, MAN1C1, MAN2A1, MAN2A2, MAN2B1, MAN2B2, MAN2C1, MANBA, MANBAL, MANCR, MANEA, MANEA-DT, MANEAL, MANF, MANSC1, MANSC4, MAOA, MAOB, MAP1A, MAP1B, MAP1LC3A,
MAP1LC3B, MAP1S, MAP2, MAP2K1, MAP2K2, MAP2K3, MAP2K4, MAP2K4P1, MAP2K5, MAP2K5-DT, MAP2K6, MAP2K7, MAP3K1, MAP3K10, MAP3K11, MAP3K12, MAP3K13, MAP3K14, MAP3K15, MAP3K19, MAP3K2, MAP3K2-DT, MAP3K20, MAP3K20-AS1, MAP3K21,
MAP3K3, MAP3K4, MAP3K4-AS1, MAP3K5, MAP3K5-AS1, MAP3K6, MAP3K7, MAP3K7CL, MAP3K8, MAP3K9, MAP3K9-DT, MAP4, MAP4K1, MAP4K2, MAP4K3, MAP4K3-DT, MAP4K4, MAP4K5, MAP6, MAP6D1, MAP7-AS1, MAP7D1, MAP7D3, MAP9, MAPDA,
MAPK1, MAPK10, MAPK11, MAPK12, MAPK13, MAPK14, MAPK15, MAPK1IP1L, MAPK3, MAPK4, MAPK6, MAPK6-DT, MAPK7, MAPK8, MAPK8IP1, MAPK8IP2, MAPK8IP3, MAPK8IP3-AS1, MAPK9, MAPK9-DT, MAPKAP1, MAPKAPK2, MAPKAPK3, MAPKAPK5, MAPKAPK5-AS1,
MAPKAPK5P1, MAPKBP1, MAPRE1, MAPRE2, MAPRE3, MAPT, MAPT-IT1, MARCHF10, MARCHF10-DT, MARCHF11-AS1, MARCHF2, MARCHF3, MARCHF4, MARCHF5, MARCHF6, MARCHF6-DT, MARCHF7, MARCHF8, MARCHF9, MARCKS, MARCKSL1, MARF1, MARK1, MARK2, MARK2P5,
MARK3, MARK4, MARS1, MARS2, MARVELD1, MARVELD2, MARVELD3, MASP1, MAST1, MAST2, MAST3, MAST4, MASTL, MAT1A, MAT2A, MAT2B, MATCAP1, MATCAP2, MATK, MATN1, MATN1-AS1, MATN2, MATN3, MATN4, MATR3,
MAU2, MAVS, MAX, MAZ, MB, MB21D2, MBD1, MBD2, MBD3, MBD3L1, MBD4, MBD5, MBD6, MBIP, MBL1P, MBL2, MBLAC2, MBNL1, MBNL1-AS1, MBNL2, MBNL3, MBOAT1, MBOAT2, MBOAT7, MBP,
MBTD1, MBTPS1, MBTPS2, MC2R, MC3R, MC4R, MC5R, MCAM, MCAT, MCC, MCCC1, MCCC2, MCCD1, MCEE, MCF2L, MCF2L2, MCFD2, MCIDAS, MCL1, MCM10, MCM2, MCM3, MCM3AP, MCM3AP-AS1, MCM4,
MCM5, MCM6, MCM7, MCM8, MCM8-AS1, MCM9, MCMBP, MCMDC2, MCOLN1, MCOLN2, MCOLN3, MCPH1, MCPH1-DT, MCRIP1, MCRIP2, MCRS1, MCTP1, MCTP2, MCTS1, MCTS2, MCU, MCUB, MCUR1, MDC1, MDFI,
MDFIC, MDGA1, MDGA2, MDH1, MDH1B, MDH2, MDK, MDM2, MDM4, MDN1, MDP1, ME1, ME2, ME3, MEA1, MEAF6, MEAK7, MECOM, MECP2, MECR, MED1, MED10, MED11, MED12, MED12L,
MED13, MED13L, MED14, MED15, MED16, MED17, MED18, MED19, MED20, MED21, MED22, MED23, MED24, MED25, MED26, MED27, MED28, MED28-DT, MED29, MED30, MED31, MED4, MED6, MED7, MED8,
MED9, MEF2A, MEF2C, MEF2C-AS1, MEF2D, MEFV, MEG3, MEGF10, MEGF11, MEGF6, MEGF8, MEGF9, MEI1, MEIG1, MEIKIN, MEIOB, MEIS1, MEIS2, MEIS3, MELK, MELTF, MELTF-AS1, MEMO1, MEMO1P4, MEN1,
MEOX1, MEPCE, MERTK, MESD, MESP1, MEST, MET, METAP1, METAP1D, METAP2, Metazoa_SRP, METRN, METRNL, METTL1, METTL13, METTL14, METTL14-DT, METTL15, METTL16, METTL17, METTL18, METTL21A, METTL22, METTL23, METTL25,
METTL25B, METTL26, METTL27, METTL2A, METTL2B, METTL3, METTL4, METTL5, METTL6, METTL8, METTL9, MEX3A, MEX3B, MEX3C, MEX3D, MFAP1, MFAP2, MFAP3, MFAP5, MFF, MFF-DT, MFGE8, MFN1, MFN2, MFNG,
MFSD1, MFSD11, MFSD12, MFSD2A, MFSD6, MFSD6L, MFSD8, MGA, MGAT1, MGAT2, MGAT4A, MGAT4B, MGAT4C, MGAT4D, MGAT4EP, MGAT5, MGAT5B, MGC16275, MGC27382, MGLL, MGME1, MGMT, MGP, MGRN1, MGST1,
MGST2, MGST3, MHENCR, MIA2, MIA2-AS1, MIA3, MIAT, MIATNB, MIB1, MIB2, MICA, MICAL1, MICAL2, MICAL3, MICALL1, MICALL2, MICB, MICOS10, MICOS10-DT, MICOS13, MICU1, MICU2, MICU3, MID1, MID1IP1,
MID2, MIDEAS, MIDEAS-AS1, MIDN, MIEF1, MIEF2, MIEN1, MIER1, MIER2, MIER3, MIF, MIF4GD, MIF4GD-DT, MIGA1, MIGA2, MIIP, MILIP, MILR1, MIMS1, MIMS2, MINAR1, MINCR, MINDY1, MINDY2, MINDY2-DT,
MINDY3, MINDY4, MINDY4B, MINK1, MINPP1, MIOS, MIP, MIPEP, MIPEPP3, MIPOL1, MIR100HG, MIR101-1, MIR1200, MIR1206, MIR1208, MIR1224, MIR1225, MIR1228, MIR1243, MIR1249, MIR1258, MIR125B2, MIR1261, MIR1265, MIR1268A,
MIR1268B, MIR1269B, MIR1273C, MIR1273H, MIR1279, MIR128-1, MIR1282, MIR1283-1, MIR1284, MIR1289-1, MIR1293, MIR1299, MIR1302-1, MIR1302-3, MIR1302-4, MIR130AHG, MIR132, MIR133A1HG, MIR138-1, MIR141, MIR145, MIR1470, MIR148A, MIR149, MIR151A,
MIR152, MIR153-1, MIR1538, MIR155HG, MIR17HG, MIR181A2HG, MIR181C, MIR181D, MIR184, MIR190B, MIR191, MIR1910, MIR1915, MIR1915HG, MIR193A, MIR193B, MIR193BHG, MIR194-1, MIR194-2HG, MIR196A2, MIR199A2, MIR200C, MIR203A, MIR205HG, MIR210,
MIR210HG, MIR211, MIR2113HG, MIR2117HG, MIR212, MIR219A1, MIR22HG, MIR23A, MIR27A, MIR298, MIR301B, MIR30D, MIR3120, MIR3124, MIR3130-2, MIR3140, MIR3142HG, MIR3143, MIR3147, MIR3147HG, MIR3148, MIR3149, MIR3153, MIR3154, MIR3155A,
MIR3156-1, MIR3163, MIR3168, MIR3174, MIR3178, MIR3180-4, MIR3180-5, MIR3181, MIR3185, MIR3186, MIR3188, MIR3189, MIR3190, MIR3193, MIR3195, MIR3199-2, MIR31HG, MIR32, MIR320A, MIR320B1, MIR323B, MIR34AHG, MIR3611, MIR3613, MIR3621,
MIR3622B, MIR3646, MIR3649, MIR3650, MIR3651, MIR3657, MIR3659HG, MIR365BHG, MIR3663, MIR3667HG, MIR3671, MIR3678, MIR3679, MIR3681HG, MIR370, MIR375, MIR378A, MIR378D2HG, MIR3910-2, MIR3912, MIR3913-1, MIR3921, MIR3924, MIR3926-2, MIR3928,
MIR3929, MIR3934, MIR3935, MIR3936HG, MIR3939, MIR3941, MIR3972, MIR3973, MIR425, MIR4252, MIR4258, MIR4259, MIR4269, MIR4270, MIR4273, MIR4276, MIR4277, MIR4279, MIR4281, MIR4284, MIR4289, MIR4298, MIR4299, MIR4300HG, MIR4307,
MIR4308, MIR4322, MIR4422HG, MIR4425, MIR4428, MIR4432HG, MIR4434, MIR4435-1, MIR4435-2, MIR4435-2HG, MIR4438, MIR4439, MIR4440, MIR4446, MIR4448, MIR4449, MIR4453HG, MIR4457, MIR4458HG, MIR4466, MIR4470, MIR4471, MIR4476, MIR4477A, MIR4479,
MIR4482, MIR4488, MIR4492, MIR4497, MIR449C, MIR4500HG, MIR4503, MIR4505, MIR4510, MIR4512, MIR4515, MIR4519, MIR4520-2, MIR4521, MIR4522, MIR4525, MIR4526, MIR4530, MIR4531, MIR4533, MIR4536-1, MIR454, MIR4632, MIR4633, MIR4634,
MIR4637, MIR4638, MIR4645, MIR4661, MIR4664, MIR4665, MIR4666A, MIR4669, MIR4672, MIR4674, MIR4685, MIR4695, MIR4696, MIR4704, MIR4710, MIR4716, MIR4725, MIR4726, MIR4727, MIR4733, MIR4734, MIR4737, MIR4740, MIR4742, MIR4748,
MIR4754, MIR4756, MIR4757, MIR4767, MIR4783, MIR4787, MIR4790, MIR4795, MIR485, MIR4999, MIR5087, MIR5089, MIR5091, MIR5093, MIR516B2, MIR5188, MIR5189, MIR5197, MIR519A1, MIR519C, MIR519E, MIR526A2, MIR548AA1, MIR548AJ1, MIR548AL,
MIR548AM, MIR548AQ, MIR548AW, MIR548G, MIR548H3, MIR548H5, MIR548X, MIR548X2, MIR548Z, MIR549A, MIR550A2, MIR550B1, MIR550B2, MIR554, MIR5582, MIR5584, MIR5587, MIR5588, MIR5589, MIR567, MIR5684, MIR5689HG, MIR5694, MIR5695, MIR5696
